# histone H3K36 demethylase activity

Organism: Dictyostelium discoideum
Source: Gene Ontology annotations
Aspect: molecular function
Evidence codes: IBA biological aspect of ancestor; ISS sequence or structural similarity

Catalysis of the removal of a methyl group from a modified lysine residue at position 36 of the histone H3 protein. This is a dioxygenase reaction that is dependent on Fe(II) and 2-oxoglutarate.

Genes annotated directly (1):
- jcdG (cupin region-containing protein): enables, ISS; IBA

Identifier: GO:0051864
Synonyms: [histone-H3]-lysine-36 demethylase activity; histone demethylase activity (H3-K36 specific); histone H3-K36 demethylase activity; histone H3-lysine-36 demethylase activity; histone H3-methyl-lysine-36 demethylase activity; histone-lysine (H3-K36) demethylase activity
Parent terms: is a 2-oxoglutarate-dependent dioxygenase activity; is a histone H3 demethylase activity
Child terms with annotated genes: histone H3K36me/H3K36me2 demethylase activity (1)
